Organism: Homo sapiens
Source: Enrichr library DisGeNET
Set type: genes associated with a disease
Resource: https://www.disgenet.org

Genes (2385):
SEPTIN9, A2ML1, ABCA1, ABCA4, ABCB1, ABCC1, ABCC11, ABCC2, ABCC3, ABCC5, ABCG2, ABI1, ABL1, ACACA, ACAT1, ACE, ACE2, ACHE, ACKR1, ACKR2, ACKR3, ACOX2, ACP3, ACP5, ACSBG1,
ACSS2, ACTA2, ACTB, ACVR1, AD12, ADAM10, ADAM12, ADAM15, ADAM17, ADAM23, ADAM28, ADAM33, ADAM8, ADAM9, ADAMTS1, ADAR, ADGRF5, ADGRL2, ADH1B, ADH1C, ADIPOQ, ADIPOR1, ADIPOR2, ADM, ADORA2B,
ADORA3, ADPRS, AFAP1, AFDN, AFF3, AFP, AGER, AGFG1, AGO2, AGO3, AGO4, AGR2, AGR3, AGT, AGTR1, AGTR2, AHR, AHSA1, AHSG, AIF1, AIM2, AIMP2, AKAP12, AKAP13, AKAP9,
AKIP1, AKR1B1, AKR1B10, AKR1C1, AKR1C2, AKR1C3, AKT1, AKT2, AKT3, ALCAM, ALDH1A1, ALDH1A3, ALDOA, ALK, ALKBH8, ALOX12, ALOX15, ALOX15B, ALOX5, AMH, AMOT, AMOTL1, ANAPC7, ANGPT1, ANGPT2,
ANGPTL2, ANGPTL4, ANIB1, ANK1, ANKRD30A, ANO1, ANTXR2, ANXA1, ANXA2, ANXA6, ANXA8, AP1S2, AP2A1, APBB3, APC, APC2, APEH, APEX1, APOB, APOBEC3A, APOBEC3B, APOE, APRT, AQP1, AR,
ARAF, AREG, ARF1, ARF6, ARFGEF1, ARG2, ARHGAP24, ARHGDIA, ARHGEF1, ARHGEF11, ARHGEF5, ARHGEF7, ARID1A, ARID3B, ARID4A, ARID4B, ARNT, ARNT2, ARRDC3, ARTN, ASCC1, ASF1A, ATAD2, ATAT1, ATF1,
ATF2, ATF3, ATM, ATN1, ATP1B2, ATP2B1, ATP2B2, ATP2C1, ATP7B, ATRX, AURKA, AURKB, AURKC, AXIN2, AZIN2, AZU1, B3GNT5, B4GALNT1, BACE2, BACH1, BAG1, BAP1, BARD1, BAX, BCAR1,
BCAR3, BCAR4, BCAS1, BCAS2, BCAS3, BCAS4, BCCIP, BCHE, BCL10, BCL2, BCL2A1, BCL2L1, BCL2L11, BCL2L12, BCL3, BCL9L, BCORL1, BCR, BCYRN1, BDKRB1, BECN1, BEX2, BGLAP, BHLHE22, BID,
BIK, BIN1, BIRC2, BIRC5, BIRC7, BLM, BLMH, BMI1, BMP2, BMP4, BMP5, BMP6, BMP7, BMPR1A, BMPR2, BMX, BNIP3, BNIP3L, BPHL, BPIFA4P, BRAF, BRCA1, BRCA1P1, BRCA2, BRCA3,
BRCATA, BRCC3, BRD4, BRD7, BRIP1, BRMS1, BRMS1L, BSG, BST2, BTC, BTD, BTF3P11, BTG2, BTK, C11orf65, C1QA, C1QBP, CA12, CA9, CACNA1H, CACNB1, CADM1, CALCR, CALD1, CAMK2B,
CAMK2G, CAMP, CAPG, CAPN2, CAPNS1, CARD16, CARM1, CASP2, CASP3, CASP7, CASP8, CASP9, CASR, CASZ1, CAT, CAV1, CAV2, CAV3, CAVIN2, CBFA2T3, CBLL2, CBR1, CBR3, CBX1, CBX5,
CBX7, CCAR1, CCAR2, CCL2, CCL20, CCL21, CCL22, CCL25, CCL28, CCL3, CCL4, CCL5, CCN1, CCN2, CCN3, CCN4, CCN5, CCN6, CCNA1, CCNA2, CCNB1, CCND1, CCND2, CCND3, CCNDBP1,
CCNE1, CCNE2, CCNH, CCR4, CCR5, CCR6, CCR7, CCR9, CCRL2, CCT5, CD109, CD14, CD151, CD1A, CD1D, CD200, CD200R1, CD24, CD274, CD28, CD36, CD4, CD40, CD44, CD46,
CD55, CD63, CD68, CD74, CD79A, CD80, CD82, CD86, CD9, CD99, CDA, CDC25A, CDC25B, CDC42, CDC6, CDCP1, CDH1, CDH11, CDH13, CDH2, CDH3, CDH5, CDK1, CDK2, CDK4,
CDK5, CDK5R1, CDK6, CDK7, CDK9, CDKN1A, CDKN1B, CDKN1C, CDKN2A, CDKN2B, CDKN2B-AS1, CDR2, CDSN, CDT1, CEACAM1, CEACAM3, CEACAM5, CEACAM6, CEBPA, CEBPB, CEBPD, CELF2, CEMIP, CENPF, CERK,
CFL1, CFLAR, CFTR, CGA, CGB3, CGB5, CGB7, CGB8, CHAC1, CHAF1A, CHAF1B, CHDH, CHEK1, CHEK2, CHFR, CHGB, CHI3L1, CHKA, CHN2, CHPT1, CHRNA4, CHUK, CIB1, CILK1, CISH,
CITED1, CITED2, CITED4, CIZ1, CKAP4, CKS1B, CKS1BP7, CLCA2, CLCA4, CLCN2, CLDN1, CLDN2, CLDN4, CLDN7, CLEC10A, CLIC1, CLIC4, CLIP1, CLK2, CLSPN, CLU, CLUL1, CMA1, CMC2, CNBP,
CNOT7, CNOT8, CNR2, CNTN3, COL11A2, COL18A1, COL1A1, COL1A2, COL4A1, COL4A2, COL7A1, COMMD3-BMI1, COMT, COP1, COPS5, CORO1A, COTL1, COX8A, CPD, CPT1A, CPVL, CRABP1, CRABP2, CRAT, CREB1,
CREB3L1, CREBBP, CRH, CRHR1, CRHR2, CRIPTO, CRK, CRTC2, CRYAB, CSF1, CSF1R, CSF2, CSF3, CSHL1, CSK, CSNK1A1, CSNK1D, CSNK1E, CSNK2A1, CSNK2A2, CST3, CST6, CSTA, CTAG1A, CTAG1B,
CTBP1, CTBP2, CTCF, CTCFL, CTLA4, CTNNB1, CTNND1, CTSB, CTSD, CTSH, CTSK, CTSL, CTTN, CTU1, CTU2, CUEDC2, CUL4A, CUL5, CUX1, CX3CL1, CXADR, CXCL1, CXCL10, CXCL12, CXCL13,
CXCL2, CXCL3, CXCL5, CXCL8, CXCL9, CXCR2, CXCR3, CXCR4, CXCR5, CXXC5, CYP11A1, CYP17A1, CYP19A1, CYP1A1, CYP1A2, CYP1B1, CYP24A1, CYP27B1, CYP2A6, CYP2B6, CYP2C18, CYP2C19, CYP2C8, CYP2C9, CYP2D6,
CYP2E1, CYP3A4, CYP3A43, CYP3A5, CYP3A7, CYP4F3, CYSLTR2, DAB2, DAB2IP, DACH1, DACT1, DAG1, DAP, DAP3, DBA2, DBH-AS1, DBP, DCAF1, DCK, DCN, DCTN6, DDB2, DDIT3, DDR1, DDX17,
DDX46, DDX5, DDX53, DECR1, DEFB4A, DEFB4B, DEK, DEPP1, DERL1, DES, DHFR, DHX16, DIABLO, DICER1, DIO1, DIO3, DIRAS3, DKK1, DKK3, DLC1, DLEC1, DLL1, DLL4, DLX4, DMBT1,
DMP1, DNAJA3, DNAJB6, DNMT1, DNMT3A, DNMT3B, DOCK1, DPP4, DPYD, DRG1, DSC2, DSC3, DTL, DTX3, DUSP1, DUSP2, DUSP22, DUSP6, DYNC2H1, DYNLL1, E2F1, E2F2, E2F3, E2F5, EBAG9,
EBP, EDN1, EDN2, EDNRA, EDNRB, EEF1A2, EEF1B2, EEF1B2P2, EEF1D, EEF2, EFEMP1, EFNA1, EGF, EGFL7, EGFR, EGLN1, EGR1, EIF2S2, EIF3A, EIF3E, EIF4A1, EIF4E, EIF4EBP1, EIF6, ELANE,
ELAVL1, ELF3, ELK1, ELK3, ELP1, ELP3, EMB, EMILIN2, EMSY, EN2, ENAH, ENC1, ENDOG, ENG, ENO1, ENOSF1, ENPEP, ENPP1, ENPP2, ENTPD5, EP300, EPAS1, EPB41L3, EPCAM, EPHA2,
EPHA3, EPHA5, EPHB2, EPHB4, EPHB6, EPO, EPOR, EPS8, ERBB2, ERBB3, ERBB4, ERCC2, ERCC4, EREG, ERP29, ERRFI1, ERVK-18, ERVK-20, ERVK-7, ERVW-1, ERVW-4, ESPL1, ESR1, ESR2, ESRP1,
ESRRA, ESRRB, ETS1, ETS2, ETV1, ETV4, ETV5, ETV6, ETV7, EVL, EXO1, EXOSC6, EYA1, EZH2, EZR, F10, F11R, F2R, F2RL1, F3, F7, F8, FABP3, FABP5, FABP7,
FADD, FADS2, FAM32A, FANCB, FANCD2, FANCF, FAP, FAS, FASLG, FASN, FAT4, FBL, FBLN1, FBXL17, FBXO31, FBXO6, FBXW7, FCGR1BP, FCGR2A, FCGR3A, FEN1, FERMT1, FEV, FFAR1, FGD5,
FGF1, FGF10, FGF13, FGF2, FGF3, FGF4, FGF7, FGF8, FGFR1, FGFR2, FGFR3, FGFR4, FHIT, FHL2, FKBP1A, FKBP1AP1, FKBP1AP2, FKBP1AP3, FKBP1AP4, FKBP5, FKBPL, FLG, FLNA, FLOT2, FLT1,
FLT3, FN1, FN3K, FNBP1L, FOLR1, FOLR2, FOS, FOSB, FOSL1, FOSL2, FOXA1, FOXC2, FOXF1, FOXJ1, FOXM1, FOXO1, FOXO3, FOXP1, FOXP3, FOXQ1, FPR1, FPR2, FRA6E, FRK, FSCN1,
FST, FSTL3, FTO, FXYD3, FXYD5, FYN, FZD2, FZR1, G3BP1, G3BP2, GAB1, GAB2, GABARAP, GABARAPL1, GABPA, GABRP, GADD45A, GAL, GALNT6, GAPDH, GATA1, GATA3, GATA4, GATAD2B, GATD3,
GBP1, GC, GCNT2, GDE1, GDF10, GDF15, GDF9, GDNF, GDPD5, GEMIN2, GGCT, GH1, GHR, GHRH, GHRL, GHSR, GINS2, GIPC1, GJA1, GJA3, GJB2, GLB1, GLCE, GLI1, GLI2,
GLO1, GLRX, GLS, GLYAT, GMNN, GNA12, GNAI2, GNAS, GNB3, GNL3, GNRH1, GNRHR, GPC1, GPC3, GPER1, GPI, GPNMB, GPX1, GPX2, GPX4, GPX7, GRAP2, GRB2, GRB7, GREB1,
GREM1, GRM1, GRN, GRP, GSDME, GSN, GSR, GSTA1, GSTM1, GSTM3, GSTO1, GSTP1, GSTT1, GUCY1A2, GUSB, GZMB, GZMM, H1-2, H19, H2AJ, H2AX, H2AZ1, H2BC12, H2BC4, H2BC6,
H4C1, H4C11, H4C12, H4C13, H4C14, H4C15, H4C16, H4C2, H4C3, H4C4, H4C5, H4C6, H4C8, H4C9, HADHB, HAMP, HAS2, HAVCR1, HBEGF, HBP1, HCAR2, HCLS1, HDAC1, HDAC3, HDAC6,
HDAC9, HEATR6, HERC2, HES1, HES6, HEY1, HEY2, HEYL, HFE, HGF, HGS, HHEX, HIC1, HIF1A, HIP1, HIPK2, HLA-B, HLA-DQB1, HLA-DRB1, HLA-G, HMGA1, HMGA2, HMMR, HMOX1, HNF4A,
HNRNPH1, HNRNPK, HNRNPL, HNRNPR, HOTAIR, HOXA5, HOXA9, HOXB1, HOXB13, HOXB7, HOXB9, HOXB@, HOXC10, HOXC11, HOXC8, HOXD10, HOXD11, HP, HPGD, HPR, HPSE, HRAS, HRG, HSBP1, HSD11B2,
HSD17B1, HSD17B13, HSD17B2, HSD17B6, HSD17B7, HSD17B8, HSD3B1, HSF1, HSP90AA1, HSP90B1, HSPA14, HSPA1B, HSPA4, HSPA5, HSPB1, HSPB2, HSPB3, HSPB8, HSPBP1, HSPD1, HSPH1, HTC2, HTRA1, HTT, HUNK,
HYAL1, HYAL2, IBSP, ICAM1, ICAM5, ID1, ID4, IDH1, IDO1, IFI27, IFIT3, IFNA1, IFNA13, IFNB1, IFNG, IGBP1, IGF1, IGF1R, IGF2, IGF2BP1, IGF2BP3, IGF2R, IGFALS, IGFBP1, IGFBP2,
IGFBP3, IGFBP5, IGFBP7, IGFBPL1, IGK, IKBKB, IKBKE, IL10, IL11, IL11RA, IL12RB2, IL13RA2, IL15RA, IL17A, IL17RB, IL1A, IL1B, IL1R1, IL2, IL24, IL2RA, IL2RB, IL33, IL4, IL4R,
IL6, ILF3, ILK, IMP3, INCENP, ING4, INHBB, INPPL1, INS, INSL4, INSR, INTS2, INTS6, INTU, IQSEC1, IRF1, IRF5, IRF9, IRS1, IRS2, IRX2, ISG15, ISG20, ITCH, ITFG1,
ITGA2, ITGA5, ITGA6, ITGA9, ITGAV, ITGAX, ITGB1, ITGB3, ITGB3BP, ITGB4, ITIH1, ITIH5, ITK, ITM2B, ITSN2, JADRR, JAG1, JAG2, JAK1, JAK2, JMJD6, JTB, JUN, JUNB, JUND,
JUP, KAT2B, KAT5, KAT7, KCNA3, KCNH1, KCNH4, KCNH8, KCNJ3, KCNK9, KDM1A, KDM4A, KDM4B, KDM5B, KDR, KHDRBS1, KHSRP, KIF14, KIF20B, KIN, KISS1, KISS1R, KIT, KITLG, KL,
KLF10, KLF17, KLF2, KLF4, KLF5, KLF6, KLF8, KLK10, KLK11, KLK14, KLK15, KLK2, KLK3, KLK4, KLK6, KLRC4-KLRK1, KLRK1, KMT2A, KMT2D, KMT5AP1, KMT5C, KPNA2, KRAS, KRT14, KRT17,
KRT18, KRT19, KRT20, KRT5, KRT8, KRT88P, L1CAM, LACRT, LALBA, LAMA3, LAMA5, LAMC2, LAMP3, LAMTOR5, LATS1, LATS2, LBX1, LCK, LCN2, LDHA, LDHAL6B, LDHB, LDLR, LEF1, LEFTY1,
LEP, LEPR, LETMD1, LFNG, LGALS3, LGALS4, LGALS9, LGR6, LHB, LHCGR, LIAT1, LIF, LIFR, LILRB1, LIMA1, LIMD1, LIMD2, LIMK1, LIN28A, LIN28B, LINC-ROR, LINC00472, LINC01194, LINC02210-CRHR1, LLGL1,
LLGL2, LMNA, LMO4, LOC102723971, LONP1, LOX, LOXL1, LOXL2, LPAR1, LPAR2, LPL, LRIG1, LRP1, LRP6, LRRC49, LSM1, LSP1, LTA, LTBP1, LTBP4, LTF, LUM, LYN, LYNX1, LYPD5,
LYVE1, MAD2L1, MAGEC1, MAL, MALAT1, MAP2K1, MAP2K3, MAP2K4, MAP2K7, MAP3K1, MAP3K11, MAP3K2, MAP3K20, MAP3K7, MAP3K8, MAPK1, MAPK14, MAPK15, MAPK3, MAPK7, MAPK8, MAPK9, MAPKAPK2, MAPRE1, MAPT,
MARCKS, MARCKSL1, MAT1A, MATK, MAZ, MB, MBD2, MBL2, MBOAT4, MCAM, MCAT, MCL1, MCM3AP, MCTS1, MDK, MDM2, MDM4, MECOM, MECP2, MED12, MED14, MED28, MEF2A, MEFV, MEIS1,
MELK, MEST, MET, METTL6, METTL8, MFGE8, MGAT3, MGAT5, MGMT, MIA3, MIB2, MICE, MIEN1, MIF, MIF-AS1, MIR100, MIR101-2, MIR106B, MIR10A, MIR10B, MIR1245A, MIR126, MIR127, MIR132, MIR134,
MIR135B, MIR140, MIR141, MIR145, MIR146A, MIR146B, MIR148B, MIR151A, MIR152, MIR155, MIR17, MIR183, MIR184, MIR18A, MIR191, MIR193B, MIR195, MIR196B, MIR200B, MIR200C, MIR203A, MIR205, MIR206, MIR20A, MIR21,
MIR210, MIR214, MIR221, MIR222, MIR24-2, MIR27B, MIR28, MIR29A, MIR29B1, MIR29B2, MIR29C, MIR302A, MIR30A, MIR30C1, MIR30C2, MIR335, MIR33B, MIR342, MIR345, MIR34A, MIR34B, MIR34C, MIR379, MIR424, MIR429,
MIR4728, MIR489, MIR497, MIR510, MIR562, MIR663A, MIR744, MIR873, MIR93, MIRLET7B, MIRLET7C, MIRLET7E, MKI67, MLH1, MLLT11, MLXIPL, MME, MMP1, MMP11, MMP13, MMP14, MMP17, MMP2, MMP26, MMP3,
MMP7, MMP8, MMP9, MMRN1, MNX1-AS1, MORF4, MOS, MPHOSPH10, MPL, MRC1, MRC2, MRE11, MRPL13, MRPL19, MRPL9, MRPS22, MRPS23, MRPS28, MRPS30, MRPS7, MSH2, MSH3, MSI1, MSLN, MSN,
MSR1, MST1, MST1R, MSX2, MT-CO2, MT1A, MT1B, MT1E, MT1F, MT1G, MT1H, MT1IP, MT1JP, MT1L, MT1M, MT1X, MT2A, MT3, MTA1, MTA2, MTA3, MTAP, MTCO2P12, MTDH, MTHFD2,
MTHFR, MTNR1A, MTNR1B, MTOR, MTR, MTRR, MTSS1, MTTP, MUC1, MUC5B, MUCL1, MUL1, MVP, MYB, MYBBP1A, MYBL2, MYC, MYEOV, MYH9, MYLK, MYOF, MZF1, NAIP, NAT1, NAT2,
NBN, NCAM1, NCAPG2, NCOA1, NCOA2, NCOA3, NCOA6, NCOR1, NCOR2, NDC80, NDE1, NDN, NDRG1, NDRG2, NDUFAF3, NDUFAF4, NDUFS3, NECTIN4, NEDD8, NEDD9, NEK1, NELFB, NET1, NEU1, NEURL1,
NEUROD1, NF2, NFATC1, NFATC2, NFATC4, NFE2L2, NFIC, NFKB1, NFKB2, NFKBIA, NGF, NGFR, NHERF1, NHERF2, NISCH, NLRP2, NMBR, NME1, NME1-NME2, NME2, NMI, NMU, NOC2L, NOD2, NOL3,
NONO, NOP16, NOP53, NOP9, NORAD, NOS1, NOS2, NOS3, NOTCH1, NOTCH2, NOTCH3, NOTCH4, NOX1, NOX4, NPAS2, NPDC1, NPM1, NPPB, NPTN, NQO1, NQO2, NR0B1, NR1H4, NR1I2, NR2C2,
NR2F1, NR2F2, NR2F6, NR3C1, NR3C2, NR4A1, NR5A2, NRCAM, NRG1, NRG2, NRG3, NRIP1, NRP1, NSD2, NSD3, NSUN6, NT5E, NTN1, NTN4, NTRK1, NTS, NTSR1, NUCLEOLIN, NUDT2, NUMA1,
NUMB, NUPR1, NUS1, OCLN, OGG1, OGT, OLIG2, ORAI1, OSGIN1, OSM, OTUD4, OVOL2, OXT, P2RX5, P2RX7, P4HA2, P4HB, PA2G4, PABPC1, PADI2, PAEP, PAK1, PAK2, PALB2, PAOX,
PARG, PARP1, PARVB, PAX2, PBX1, PCBP1, PCDHGB6, PCGF2, PCLAF, PCNA, PCSK6, PDCD1, PDCD4, PDE2A, PDE5A, PDGFA, PDGFB, PDGFRA, PDK1, PDPK1, PDPN, PDZK1, PDZK1IP1, PEA15, PEBP1,
PELP1, PEMT, PEPD, PER1, PER2, PER3, PES1, PFDN4, PFN1, PGC, PGK1, PGP, PGR, PGRMC1, PHB1, PHB2, PHF20, PHGDH, PHLDA1, PIAS1, PIBF1, PIK3C2B, PIK3C3, PIK3CA, PIK3CB,
PIK3CD, PIK3CG, PIK3R1, PIM1, PIN1, PIP, PIP4K2B, PITX2, PKD1, PKM, PKN2, PLA2G4A, PLAAT4, PLAC1, PLAGL1, PLAT, PLAU, PLAUR, PLCB2, PLCD1, PLD1, PLD2, PLG, PLK1, PLPP5,
PLXNB1, PMEPA1, PML, PMP22, PODXL, POLD1, POLD3, POLDIP2, POLE, POLG, POLI, POLQ, PON1, POR, POSTN, POT1, POU1F1, POU2F1, POU4F2, POU5F1, PPARA, PPARD, PPARG, PPARGC1A, PPARGC1B,
PPIA, PPID, PPIF, PPIP5K1, PPM1D, PPP1CA, PPP1CC, PPP1R11, PPP1R12B, PPP1R1B, PPP1R2C, PPP2R1A, PPP2R1B, PPP2R5B, PPP3CA, PPP5C, PPP6R3, PR@, PRAME, PRC1, PRDM1, PRDX2, PRDX4, PRDX6, PREX1,
PRIMA1, PRKAA1, PRKAA2, PRKAB1, PRKACA, PRKAR1A, PRKCA, PRKCD, PRKCE, PRKCI, PRKCQ, PRKCZ, PRKD1, PRKDC, PRKN, PRL, PRLR, PRMT1, PRMT6, PRMT7, PRNP, PROM1, PROX1, PRP4K, PRPF19,
PRR5, PRRT2, PRSS3P2, PRSS50, PRUNE1, PSAP, PSCA, PSD4, PSEN2, PSIP1, PSMC4, PSMC5, PSMD8, PSMD9, PSORS1C2, PTCH1, PTEN, PTGDS, PTGER2, PTGER4, PTGES, PTGES3, PTGIS, PTGS1, PTGS2,
PTH, PTH1R, PTHLH, PTK2, PTK2B, PTK6, PTN, PTP4A2, PTP4A3, PTPN1, PTPN11, PTPN13, PTPRA, PTPRB, PTPRD, PTPRJ, PTPRO, PTPRZ1, PTTG1, PTX3, PUM1, PVR, PWAR1, PXN, PYCARD,
PYHIN1, PYY, QRSL1, QSOX1, RAB27A, RAB27B, RAB31, RAB3D, RAB40B, RAB6C, RABEP1, RABEP2, RABGEF1, RABL6, RAC1, RAC3, RACGAP1, RACK1, RAD23B, RAD50, RAD51, RAD51B, RAD51C, RAD51D, RAD52,
RAD54B, RAD54L, RAD9A, RAF1, RAI2, RALBP1, RALGAPB, RALYL, RANBP9, RAP1A, RAP1GDS1, RAPH1, RARA, RARB, RASA1, RASAL2, RASEF, RASGRP3, RASSF1, RASSF2, RASSF3, RB1, RB1CC1, RBBP4, RBBP7,
RBBP8, RBL1, RBL2, RBM10, RBM3, RBM38, RBM5, RBMX, RBP1, RBPJ, RECK, RECQL, RECQL4, REG1A, REL, RELA, RELN, REPS1, REPS2, RERG, REST, RET, REV3L, RFC4, RGS16,
RGS2, RGS6, RHBDF2, RHO, RHOA, RHOBTB2, RHOC, RHOU, RIBC2, RIMS2, RIN1, RIN2, RIPK1, RND1, RNF11, RNF115, RNF182, RNF19A, RNF31, RNF41, RNF5, RNPS1, RNU1-4, ROBO1, ROCK1,
ROCK2, ROR1, ROR2, RPA1, RPA2, RPAIN, RPE65, RPL13, RPL19, RPL23A, RPL31, RPL35, RPL7A, RPN2, RPS14, RPS4X, RPS6, RPS6KA1, RPS6KA2, RPS6KA3, RPS6KA6, RPS6KB1, RPS6KB2, RPS7, RPS8,
RPSA, RRAD, RRAS, RRAS2, RRM1, RRM2B, RRP1B, RSF1, RSPO2, RSPO3, RUNX1, RUNX2, RUNX3, RXRA, RXRB, S100A1, S100A10, S100A2, S100A4, S100A6, S100A7, S100A8, S100B, SAFB, SAFB2,
SAI1, SALL4, SART3, SASH1, SAT1, SAT2, SATB1, SCAF11, SCARA3, SCD, SCGB1A1, SCGB1D2, SCGB2A1, SCGB2A2, SCGB3A1, SCN5A, SCRIB, SCUBE2, SDC1, SDC2, SDC4, SDCBP, SDHA, SEL1L, SELE,
SELP, SEMA3A, SEMA3C, SEMA3F, SEMA6A, SERPINA1, SERPINA4, SERPINA5, SERPINB1, SERPINB2, SERPINB5, SERPINE1, SERPINE2, SERPINF1, SETBP1, SETD2, SETD7, SF3A1, SF3B1, SF3B2, SFN, SFRP1, SFRP2, SFRP4, SFRP5,
SFTPA1, SFTPA2, SGK1, SH2D3A, SH2D3C, SH3GL2, SH3KBP1, SH3RF1, SHBG, SHC1, SHMT1, SIAH2, SIGIRR, SIGLEC7, SIGMAR1, SIL1, SIM1, SIM2, SIN3B, SIPA1, SIRT1, SIRT2, SIRT7, SIX1, SKA2,
SKP2, SLC12A6, SLC12A7, SLC12A9, SLC16A1, SLC16A10, SLC19A3, SLC20A1, SLC22A1, SLC22A16, SLC22A3, SLC25A43, SLC25A5, SLC26A1, SLC26A8, SLC27A2, SLC28A1, SLC2A1, SLC2A10, SLC2A2, SLC2A3, SLC2A5, SLC2A6, SLC2A9, SLC30A1,
SLC30A2, SLC37A1, SLC39A2, SLC39A6, SLC3A2, SLC4A11, SLC52A1, SLC52A2, SLC5A5, SLC5A8, SLC67A1, SLC7A5, SLC9A1, SLCO1A2, SLCO1B1, SLCO1B3, SLIT1, SLIT2, SLIT3, SLPI, SMAD2, SMAD3, SMAD4, SMAD7, SMARCA4,
SMARCE1, SMOX, SMPD1, SMPD3, SMURF2, SMYD3, SNAI1, SNAI2, SNCG, SNORD116@, SNORD28, SNRK, SNX9, SOCS1, SOCS2, SOCS3, SOD1, SOD2, SON, SOS1, SOX17, SOX2, SOX4, SOX9, SP1,
SPAG9, SPARC, SPDEF, SPEN, SPHK1, SPINT1, SPINT2, SPN, SPP1, SPSB1, SQLE, SQSTM1, SRA1, SRC, SRCIN1, SREBF1, SRSF1, SRSF5, SRSF6, SSAV1, SST, SSTR1, SSTR3, ST14, ST18,
ST2, ST3GAL1, ST6GALNAC1, ST6GALNAC2, ST7, ST8SIA1, ST8SIA4, STARD10, STARD3, STARD8, STAT1, STAT3, STAT5A, STAT5B, STAT6, STC1, STC2, STEAP1, STIM1, STIP1, STK11, STK17B, STK3, STMN1, STS,
STUB1, STYK1, SULF1, SULF2, SULT1A1, SULT1A2, SULT1E1, SULT2A1, SUPV3L1, SUSD3, SUZ12, SYK, SYNE1, SYNJ2, SYNM, TAB1, TAC1, TACC2, TACR1, TADA3, TAF5L, TAFA4, TAM, TANK, TARBP2,
TAT, TBC1D9, TBPL1, TBX1, TBX2, TBX3, TCF20, TCF4, TCF7L2, TCHP, TCIM, TCL1B, TEK, TELO2, TENM4, TERF1, TERF2, TERF2IP, TERT, TET1, TET3, TFAP2A, TFAP2B, TFAP2C, TFF1,
TFF2, TFF3, TFPI, TFPI2, TFRC, TGFA, TGFB1, TGFB1I1, TGFB2, TGFB3, TGFBI, TGFBR1, TGFBR2, TGM2, TGM3, THAP10, THBS1, THEMIS2, THOC1, THRA, THRB, THRSP, TIAL1, TIAM1, TICAM2,
TIE1, TIMELESS, TIMP1, TIMP2, TIMP3, TIMP4, TINF2, TIPRL, TJP1, TLE1, TLE3, TLK1, TLR4, TLR9, TM4SF1, TM7SF2, TMBIM6, TMED10, TMED7, TMED7-TICAM2, TMEM158, TMEM25, TMPRSS6, TMSB10, TNC,
TNF, TNFRSF10A, TNFRSF10B, TNFRSF10C, TNFRSF10D, TNFRSF11A, TNFRSF11B, TNFRSF12A, TNFRSF1A, TNFRSF1B, TNFRSF8, TNFSF10, TNFSF11, TNFSF12, TNFSF13, TNFSF18, TNIP1, TNK2, TNN, TOB1, TOP1, TOP2A, TOPBP1, TOX3, TP53,
TP53BP1, TP53BP2, TP63, TP73, TPD52, TPI1, TPM1, TPT1, TPTEP2-CSNK1E, TRADD, TRAF4, TRAP1, TRBV20OR9-2, TRERF1, TRIB3, TRIM24, TRIM25, TRIM29, TRIM62, TRIP10, TRPM2, TRPM7, TRPS1, TRPV6, TSC1,
TSC2, TSC22D1, TSG101, TSPAN13, TSPO, TUBA1B, TUBA4A, TUBB, TUBB2B, TUBB3, TWF1, TWIST1, TWSG1, TXNRD1, TXNRD2, TYMP, TYMS, TYRP1, TYW2, UBE2B, UBE2C, UBE2I, UBE2K, UBE2S, UBE3A,
UCA1, UCHL1, UCP1, UCP2, UGCG, UGT1A1, UGT2B15, UIMC1, UMOD, UMPS, UPK1B, UQCRFS1, UQCRH, USF1, USF2, USP13, USP17L2, USP2, USP28, USPL1, UTP20, UTRN, UTS2, UVRAG, VAPB,
VASH1, VASP, VAV1, VAV3, VCAM1, VCAN, VCP, VDR, VEGFA, VEGFB, VEGFC, VEGFD, VHL, VHLL, VIM, VIP, VIPR1, VIPR2, VPS39, VPS4B, VTN, VWF, WAS, WASF3, WASL,
WDR26, WDR5, WEE1, WIF1, WLS, WNT1, WNT10B, WNT11, WNT16, WNT2, WNT2B, WNT3, WNT5A, WNT7A, WNT9A, WT1, WWC1, WWOX, WWP1, WWTR1, XBP1, XDH, XIAP, XIST, XPO1,
XRCC1, XRCC2, XRCC3, XRCC4, XRCC5, XRCC6, YAP1, YBX1, YES1, YKT6, YY1, ZACN, ZBP1, ZC3H11A, ZC3H12A, ZDHHC3, ZEB1, ZEB2, ZFAS1, ZFHX3, ZFP36, ZFP69B, ZFP82, ZNF217, ZNF224,
ZNF350, ZNF365, ZNF366, ZNF432, ZNF652, ZNF667-AS1, ZNF668, ZNF703, ZNRD2, ZSCAN1

Set: Mammary Neoplasms
